# deferiprone

Organism: Homo sapiens
Source: DSigDB
Evidence: PubChem bioassay activity

Targets (3):
- BAZ2B (bromodomain adjacent to zinc finger domain 2B): Potency 39.8107 uM; Potency 44.6684 uM
- EHMT2 (euchromatic histone lysine methyltransferase 2): Potency 1.5849 uM
- DRD2 (dopamine receptor D2)
